Gene list: mmu-miR-142a-3p
Species: Mus musculus
Database: Enrichr library miRTarBase 2017
Set type: experimentally supported targets of a microRNA
Resource: http://mirtarbase.mbc.nctu.edu.tw/

Genes (14):
- Adcy9 (adenylate cyclase 9)
- Akr1d1 (aldo-keto reductase family 1, member D1)
- Bmal1 (basic helix-loop-helix ARNT like 1)
- C5ORF51
- Cd2ap (CD2-associated protein)
- Egfl6 (EGF-like-domain, multiple 6)
- Homez (homeodomain leucine zipper-encoding gene)
- Il6 (interleukin 6)
- Il6st (interleukin 6 signal transducer)
- Irak1 (interleukin-1 receptor-associated kinase 1)
- Olr1 (oxidized low density lipoprotein (lectin-like) receptor 1)
- Sema6a (sema domain, transmembrane domain (TM), and cytoplasmic domain, (semaphorin) 6A)
- Shc4 (SHC (Src homology 2 domain containing) family, member 4)
- Smarca2 (SWI/SNF related BAF chromatin remodeling complex subunit ATPase 2)
